carbohydrate derivative binding
Mus musculus, Gene Ontology annotations

Binding to a carbohydrate derivative.

Identifier: GO:0097367
Parent terms: is a binding
Child terms with annotated genes: lipopolysaccharide binding (48); nucleoside binding (12); glycosaminoglycan binding (187); chitin binding (11); galactoside binding (6); muramyl dipeptide binding (1); ribonucleotide binding (1568); purine deoxyribonucleotide binding (6); pyrimidine deoxyribonucleotide binding (2); sialic acid binding (15); lysophosphatidic acid binding (8); proteoglycan binding (53); glycolipid binding (34); fructose-6-phosphate binding (5); lipoteichoic acid binding (7); ADP-D-ribose binding (3); poly-ADP-D-ribose binding (6); advanced glycation end-product binding (1)
Aspect: molecular function
Further genes annotated only to more specific terms: 1895
Evidence codes: IBA biological aspect of ancestor; IDA direct assay; IEA electronic annotation; ISO sequence orthology

Genes annotated directly (5):
- Cd209a (CD209a antigen): enables, IDA PMID:7820555
- Clec4a4 (C-type lectin domain family 4, member a4): enables, IDA PMID:24108122
- Clec4g (C-type lectin domain family 4, member g): enables, IEA; ISO
- Fcna (ficolin A): enables, IDA PMID:16328467; IBA; ISO
- Fcnb (ficolin B): enables, IDA PMID:16328467; IBA; ISO

Genes annotated directly: enables, IEA (6):
Gckr Gfpt1 Gfpt2 Gpi1 Nod2 Trem2
